# autosomal recessive spinocerebellar ataxia 24

Organism: Caenorhabditis elegans
Source: Alliance of Genome Resources disease annotations
Evidence codes: IEA electronic annotation

An autosomal recessive cerebellar ataxia that has material basis in homozygous or compound heterozygous mutation in the UBA5 gene on chromosome 3q22.1.

Associated genes (1):
- uba-5 (Ubiquitin-like modifier-activating enzyme 5): implicated via orthology, IEA based on UBA5 (Hsa), Uba5 (Dme)

Identifier: DOID:0111615
Synonyms: SCAR24
Parent terms: is a autosomal recessive cerebellar ataxia
